# musculoskeletal system benign neoplasm

Organism: Homo sapiens
Source: Harmonizome dataset DISEASES Text-mining Gene-Disease Association Evidence Scores
Set type: disease
Association: gene-disease associations from automated text-mining of biomedical literature
Measurement: association by text-mining

An organ system benign neoplasm that is located_in the muscular and skeletal organs. (Human Disease Ontology, DOID_0060099)

Genes (292):
GNRH1, CD3E, ERCC6, PGR, CDC73, CALD1, ZSCAN12, ESR1, IVL, BOD1, CHRAC1, LHFPL3, TRBC1, KDM7A, USP6, GNAS, DCAF5, ORC5, ZNF133, BAG6, CD34, ODAM, HOXA10, HOXA11, MYOD1,
PCP4, ZNRF3, MYOG, ENO2, MEA1, ALPP, KREMEN1, ALPG, ALPL, CCS, TUBA1C, BGLAP, PCNA, MED12, PAEP, KIT, SOX8, TP53, JDP2, HMGA2, STAC, PZP, TUBB2A, PTGER3, CLEC2A,
MIB1, RHCG, TUBB, SPARC, CD68, ATP5F1B, NPRL3, GSTA3, GSTA2, GSTA4, DCN, GSTA1, NME1-NME2, AQP9, MYF6, AQP7, TFAP2B, ADCY1, B3GAT1, DKKL1, ABHD14A, IGF1, TRPC6, NCAN, NME2,
LEMD3, TP63, PLOD2, MLLT3, PTGS2, LEP, ADM, YWHAZ, SNED1, HMMR, S100A1, LNPEP, IL6ST, COL4A6, PTGES, HBA2, PDE4B, TMTC1, SEMA6C, ULK1, AKR1C1, ARSH, SDC1, FSCN1, RHD,
CYS1, MYH11, ADH1A, PDGFB, PTH, CDKN2A, PPP1CC, OXT, XRCC4, AKR1B10, PFKM, SLC16A1, F8, CYP1A1, AKR1C2, CDH11, ELL, MAGEA4, NDUFB9, PSG9, AMFR, ACOT13, THEM4, LEPR, CYP4V2,
SOX9, IGF2, PAX3, S100A2, NHERF1, SMUG1, MRI1, ESR2, CRABP2, CYGB, ACOT7, LGALS1, HBD, AR, EPO, KRT20, PTGDS, NDUFS2, SERPINA2, MCF2, MYF5, ADRB2, GFER, PPP1CA, PPP2CA,
S100A9, KITLG, RUNX2, VIM, JAG2, APOF, WWOX, S100A6, EWSR1, SP7, CD2, APBA3, MAPK14, MAP1LC3B, SYP, FLI1, CD99, IBSP, PLA2G4A, MN1, ERN1, AXIN1, MELTF, GNA15, PGRMC1,
GNA11, S100A4, ATIC, HSPA8, TES, MARCHF7, SPP1, PTER, MNT, MEF2C, JAG1, PTPRC, PTHLH, SP100, CLDN1, NID1, CLDN7, CEACAM6, ATXN3, EZR, NOTCH1, LCK, CTSK, NFIC, PAX7,
ERBB4, AMELY, TFE3, AMELX, DDIT3, NAA50, AFP, SOD2, KIR3DL1, CYP1A2, MAGEA1, MSTN, MB, ASPSCR1, NOVA2, ACAN, MYB, OXTR, SLC7A11, EDN3, PYGB, PYGL, BAX, KIR2DL3, CTSS,
MKI67, CHGA, ALDH1A1, GAN, AGO2, HBA1, DBH, F3, RUNX1, MAP2, FSCN3, FSCN2, F2, MTOR, CDKN1B, DAPK1, COL4A5, ACTB, CTSD, GFAP, CCL11, ANXA1, DNM2, THBS1, ACTG1,
CTSB, SMAD3, S100B, PDLIM7, CTNNB1, MYCN, WT1, NOTCH3, PROS1, PTGS1, CDK2, CDH2, NOTCH4, CBLIF, CCR3, CMA1, CDK4, CDKN1A, AKR1C3, SMAD2, CYP1B1, PYGM, NCAM1, LORICRIN, MDM2,
AQP3, GNRHR, CCL2, SHBG, RASSF1, PRL, SERPINF2, KLRD1, CCL5, SEM1, KRT7, MMP13, PIK3CG, GPX3, IL1A, TLR9, FXYD5
